Tnfrsf21
Mus musculus, miEAA, miRTarBase mature

microRNAs (3):
- mmu-miR-17-5p
- mmu-miR-26a-5p
- mmu-miR-301b-3p
